# vasopressin secretion (GO:0030103)

Organism: Rattus norvegicus
Source: miEAA, GO Annotations indirect mature

microRNAs (1):
- rno-miR-133a-3p
